GO term: PML body
Species: Candida albicans SC5314
Database: Gene Ontology annotations
Description: A class of nuclear body; they react against SP100 auto-antibodies (PML, promyelocytic leukemia); cells typically contain 10-30 PML bodies per nucleus; alterations in the localization of PML bodies occurs after viral infection.
Identifier: GO:0016605
Synonyms: ND10; PML NB; PML nuclear body
Parent terms: is a nuclear body
Aspect: cellular component
Evidence codes: IBA biological aspect of ancestor

Genes annotated directly (2):
- CAALFM_CR09490WA (uncharacterized protein): is active in, IBA
- ISC1 (inositol phosphosphingolipid phospholipase): is active in, IBA
